# Right Middle Cerebral Artery Infarction

Organism: Homo sapiens
Source: DisGeNET, all sources
Class: Disease or Syndrome

Score 0.3 or more (34):
ADORA1, ALOX5, ATF3, C3, SERPINH1, EDN1, FOS, GABRA6, CXCL2, HSPD1, ICAM1, IGF1, IL1B, IL6, IL6ST, CXCR2, IL11, JUNB, MMP9, NGF, PLAT, PLAU, PLD1, S100A5, CCL2,
CCL7, SOD2, STAT3, TNFAIP6, XDH, FGF21, IL22, SMOX, SPHK2

Score 0.1 to 0.3 (1):
IL6R

UMLS: C0751849
